# Creation of C4 and C2 activators

Organism: Rattus norvegicus
Source: Reactome, Enrichment Map gene sets
Note: members projected from human orthologs

Genes (104):
AABR07034730.2, AABR07060971.1, AABR07061001.1, AABR07065782.1, AABR07065808.1, AABR07065812.2, AABR07065813.1, C1qa, C1qb, C1qc, C1r, C1s, Colec10, Crp, ENSRNOG00000062324, ENSRNOG00000062682, ENSRNOG00000062762, ENSRNOG00000062853, ENSRNOG00000062915, ENSRNOG00000062976, ENSRNOG00000063148, ENSRNOG00000063329, ENSRNOG00000063340, ENSRNOG00000063341, ENSRNOG00000063422,
ENSRNOG00000063550, ENSRNOG00000063572, ENSRNOG00000063707, ENSRNOG00000063791, ENSRNOG00000064041, ENSRNOG00000064061, ENSRNOG00000064085, ENSRNOG00000064245, ENSRNOG00000064481, ENSRNOG00000064582, ENSRNOG00000065160, ENSRNOG00000065181, ENSRNOG00000065237, ENSRNOG00000065406, ENSRNOG00000065564, ENSRNOG00000065629, ENSRNOG00000065670, ENSRNOG00000065675, ENSRNOG00000065690, ENSRNOG00000065855, ENSRNOG00000066010, ENSRNOG00000066072, ENSRNOG00000066203, ENSRNOG00000066380, ENSRNOG00000066406,
ENSRNOG00000066431, ENSRNOG00000066785, ENSRNOG00000066812, ENSRNOG00000066814, ENSRNOG00000066904, ENSRNOG00000066922, ENSRNOG00000066926, ENSRNOG00000066971, ENSRNOG00000067010, ENSRNOG00000067025, ENSRNOG00000067233, ENSRNOG00000067273, ENSRNOG00000067516, ENSRNOG00000067603, ENSRNOG00000067643, ENSRNOG00000067679, ENSRNOG00000067883, ENSRNOG00000068055, ENSRNOG00000068059, ENSRNOG00000068381, ENSRNOG00000068499, ENSRNOG00000068847, ENSRNOG00000069193, ENSRNOG00000069427, ENSRNOG00000069491,
ENSRNOG00000069766, ENSRNOG00000069828, ENSRNOG00000069901, ENSRNOG00000069940, ENSRNOG00000070091, ENSRNOG00000070192, ENSRNOG00000070244, ENSRNOG00000070247, ENSRNOG00000070810, ENSRNOG00000070812, ENSRNOG00000070816, ENSRNOG00000070832, ENSRNOG00000070933, ENSRNOG00000071049, ENSRNOG00000071091, Fcna, Fcnb, Ighl4, Igkv2-112l1, Igkv8-30l1, Igkvl-ps6, Igkvl10, Igkvl12, Igkvl13, Iglc1,
Igll1, Masp1, Masp2, Mbl2

Identifier: R-RNO-166786.1
